SP6 (Sp6 transcription factor)
Homo sapiens, TFLink, small-scale evidence

Targets (2):
- SPHK1 (sphingosine kinase 1): inferred by curator [IntAct_via_DoRothEA]; PMID 24759103, 24234451
- TGFBR2 (transforming growth factor beta receptor 2): inferred by curator [IntAct_via_DoRothEA, TRRUST]; PMID 24234451, 29087512, 19088080
